# positive regulation of podocyte apoptotic process

Organism: Sus scrofa
Source: Gene Ontology annotations
Aspect: biological process
Evidence codes: IEA electronic annotation; ISS sequence or structural similarity

Any process that activates or increases the frequency, rate or extent of glomerular visceral epithelial cell apoptotic process.

Genes annotated directly (2):
- PLA2G1B (phospholipase A2 group IB): involved in, IEA; ISS
- PLA2R1 (phospholipase A2 receptor 1): involved in, IEA

Identifier: GO:1904635
Synonyms: positive regulation of glomerular podocyte apoptotic process; positive regulation of glomerular visceral epithelial cell apoptotic process; up regulation of glomerular podocyte apoptotic process; up regulation of glomerular visceral epithelial cell apoptotic process; up regulation of podocyte apoptotic process; up-regulation of glomerular podocyte apoptotic process
Parent terms: is a positive regulation of epithelial cell apoptotic process; is a regulation of podocyte apoptotic process
Regulates: positively regulates podocyte apoptotic process
